CoA-transferase activity
Aspergillus nidulans FGSC A4, Gene Ontology annotations

Catalysis of the transfer of a coenzyme A (CoA) group from one compound (donor) to another (acceptor).

Identifier: GO:0008410
Parent terms: is a transferase activity, transferring sulphur-containing groups
Child terms with annotated genes: succinyl-CoA:3-oxo-acid CoA-transferase activity (3); acetate CoA-transferase activity (1); succinate-hydroxymethylglutarate CoA-transferase activity (1)
Aspect: molecular function
Evidence codes: IBA biological aspect of ancestor; IDA direct assay; IEA electronic annotation

Genes annotated directly (3):
- ANIA_00058 (CaiB/BaiF CoA transferase family protein): enables, IBA; IEA
- ANIA_09394 (3-oxoacid CoA-transferase): enables, IBA; IEA
- coaT (acetyl-CoA hydrolase ACH1): enables, IDA PMID:18331473; IEA

Genes annotated directly: enables, IEA (4):
ANIA_04230, ANIA_05669, ANIA_10495, ANIA_10503
